NEP/NS2 Interacts with the Cellular Export Machinery
Homo sapiens, Harmonizome dataset Reactome Pathways

Link: http://www.reactome.org/PathwayBrowser/#/R-HSA-168333
Set type: pathway
Association: protein-pathway associations from curated pathways
Measurement: association by literature curation

Genes (29):
AAAS NUP107 NUP133 NUP153 NUP155 NUP160 NUP188 NUP205 NUP210 NUP214 NUP35 NUP37 NUP42 NUP43 NUP50 NUP54 NUP58 NUP62 NUP85 NUP88 NUP93 NUP98 POM121 RAE1 RAN
RANBP2 SEH1L TPR XPO1
